Relations of Homo sapiens ANKHD1 in MSigDB transcription factor motif sets, through Pathway Commons

ANKHD1 has its expression controlled by ARNT; E2F1; ELK1; ESR1; MAX; MYC; MYOD1; PAX3; RB1; SP1; STAT5A; TCF3; TFDP1; ZEB1.